GO term: dAMP biosynthetic process
Species: Danio rerio
Database: Gene Ontology annotations
Description: The chemical reactions and pathways resulting in the formation of dAMP, deoxyadenosine monophosphate (2'-deoxyadenosine 5'-phosphate).
Identifier: GO:0006170
Synonyms: dAMP anabolism; dAMP biosynthesis; dAMP formation; dAMP synthesis
Parent terms: is a purine deoxyribonucleotide biosynthetic process; is a purine deoxyribonucleoside monophosphate biosynthetic process; is a dAMP metabolic process
Aspect: biological process
Evidence codes: IEA electronic annotation

Genes annotated directly (3):
- dck (deoxycytidine kinase): involved in, IEA
- dguok (deoxyguanosine kinase): involved in, IEA
- tk2 (thymidine kinase 2): involved in, IEA
